# PMC3118759__F5

Organism: Homo sapiens
Source: Harmonizome dataset PFOCR Pathway Figure Associations 2023
Set type: pathway

Alteration to activity of the Akt/GSK3B signalling pathway can explain a number of the changes observed in microarray analysis of flies expressing rCAG, rCUG and rAUUCU repeats in the nervous system (Pathway Figure Optical Character Recognition, )

Genes (7):
- AR (androgen receptor)
- ATXN1 (ataxin 1)
- ATXN3 (ataxin 3)
- BDNF (brain derived neurotrophic factor)
- GSK3B (glycogen synthase kinase 3 beta)
- HTT (huntingtin)
- NGF (nerve growth factor)

Study: PMC3118759
Link: https://pfocr.wikipathways.org/figures/PMC3118759__F5.html
